# potassium ion homeostasis (GO:0055075)

Organism: Danio rerio
Source: FishEnrichr library GO Biological Process GeneRIF Predicted zscore
Set type: genes predicted for the term from their co-expression with genes already linked to it

Genes (70):
clcn2c, gcm2, thbs4b, pitpnaa, pax1b, grhl1, cd2ap, vwa2, tmprss4a, mmp2, nox1, ackr3b, col18a1a, pax9, aqp1a.1, sparc, elovl7b, cisha, ifi30a, cdh1, col4a5, inppl1a, rab11a, pard6gb, aqp3a,
vdac2, matn1, col4a6, pmaip1, mmp11b, jupa, kitlga, foxq1a, slc12a10.2, anxa3a, epcam, stat3, ptgs2a, net1, rbp7a, septin9a, optn, itpr3, csnk1da, foxi3a, tjp3, foxq1b, fras1, cxcl8b.1, gadd45aa,
klf6a, acvrl1, lum, fzd2, mybpc1, myo1cb, erbb3a, atp1a1a.2, ajuba, cfl1l, myh9a, mmp11a, ptgdsb.1, col1a1a, gata3, slc20a1b, bmp2a, tp63, agr2, satb2
